Organism: Homo sapiens
Source: Harmonizome dataset PFOCR Pathway Figure Associations 2024
Set type: pathway
Association: protein-pathway associations extracted from figures in published literature
Measurement: association by literature curation

Genes (14):
ATM, CDC45, CDC6, CDK2, CDK4, CDT1, MCM2, MCM3, MCM4, MCM5, MCM6, MCM7, MDM2, ORC1

Gene list: PMC3171706__F1
G1/S transition and G1/S checkpoint induction (Pathway Figure Optical Character Recognition, )
Study: PMC3171706
Link: https://pfocr.wikipathways.org/figures/PMC3171706__F1.html
